SNRPA (Homo sapiens): relations recorded in MSigDB transcription factor motif sets

SNRPA has its expression controlled by LEF1; MYC; NKX2-1; SREBF1.